Phenotype: viability: increased (trans-anethole)
Species: Saccharomyces cerevisiae S288C
Database: Saccharomyces Genome Database phenotype annotations
Parent terms: is a viability: increased

Genes whose perturbation gives this phenotype (7):
- AIF1 (Aif1p): null, classical genetics PMID:24393541
- DNM1 (dynamin-related GTPase DNM1): null, classical genetics PMID:24393541
- MDV1 (Mdv1p): null, classical genetics PMID:24393541
- CYC3 (holocytochrome c synthase CYC3): null, classical genetics PMID:24393541
- MCA1 (Ca(2+)-dependent cysteine protease MCA1): null, classical genetics PMID:24393541
- CYC7 (cytochrome c isoform 2): null, classical genetics PMID:24393541
- CYC1 (cytochrome c isoform 1): null, classical genetics PMID:24393541
